PTK2B (protein tyrosine kinase 2 beta)
Homo sapiens, KEA3, PTMsigDB library

Content: substrates from PTMsigDB

Substrates (8):
CTTN LAT NOS3 NPHP1 PTK2 PTK2B SNCA TGFB1I1
